# Autosomal recessive intermediate Charcot-Marie-Tooth disease type B ORPHA:254334

Organism: Homo sapiens
Source: Enrichr library Orphanet Augmented 2021
Set type: genes associated with a disease
Resource: http://www.orphadata.org/

Genes (101):
- ACTL6A (actin like 6A)
- ADSL (adenylosuccinate lyase)
- AHSA1 (activator of HSP90 ATPase activity 1)
- ATP5F1B (ATP synthase F1 subunit beta)
- BTF3 (basic transcription factor 3)
- C1QBP (complement C1q binding protein)
- CCT4 (chaperonin containing TCP1 subunit 4)
- CCT5 (chaperonin containing TCP1 subunit 5)
- CCT7 (chaperonin containing TCP1 subunit 7)
- CCT8 (chaperonin containing TCP1 subunit 8)
- CDC123 (cell division cycle 123)
- CIAPIN1 (cytokine induced apoptosis inhibitor 1)
- COPS3 (COP9 signalosome subunit 3)
- CPSF3 (cleavage and polyadenylation specific factor 3)
- CSTF2 (cleavage stimulation factor subunit 2)
- DAP3 (death associated protein 3)
- DCTPP1 (dCTP pyrophosphatase 1)
- DRG1 (developmentally regulated GTP binding protein 1)
- EEF1B2 (eukaryotic translation elongation factor 1 beta 2)
- EFTUD2 (elongation factor Tu GTP binding domain containing 2)
- EIF2S2 (eukaryotic translation initiation factor 2 subunit beta)
- EIF3D (eukaryotic translation initiation factor 3 subunit D)
- EIF3H (eukaryotic translation initiation factor 3 subunit H)
- EIF3I (eukaryotic translation initiation factor 3 subunit I)
- EIF3M (eukaryotic translation initiation factor 3 subunit M)
- EIF5A (eukaryotic translation initiation factor 5A)
- ERH (ERH mRNA splicing and mitosis factor)
- GPN1 (GPN-loop GTPase 1)
- HNRNPC (heterogeneous nuclear ribonucleoprotein C)
- HNRNPF (heterogeneous nuclear ribonucleoprotein F)
- HSD17B10 (hydroxysteroid 17-beta dehydrogenase 10)
- ILF2 (interleukin enhancer binding factor 2)
- IMMT (inner membrane mitochondrial protein)
- IMPDH2 (inosine monophosphate dehydrogenase 2)
- KARS1 (lysyl-tRNA synthetase 1)
- LRR1 (leucine rich repeat protein 1)
- MRM2 (mitochondrial rRNA methyltransferase 2)
- MRPL11 (mitochondrial ribosomal protein L11)
- MRPL16 (mitochondrial ribosomal protein L16)
- MRPL18 (mitochondrial ribosomal protein L18)
- MRPL37 (mitochondrial ribosomal protein L37)
- MRPL45 (mitochondrial ribosomal protein L45)
- MRPL47 (mitochondrial ribosomal protein L47)
- MRPL51 (mitochondrial ribosomal protein L51)
- MRPL58 (mitochondrial ribosomal protein L58)
- MRPL9 (mitochondrial ribosomal protein L9)
- MRPS27 (mitochondrial ribosomal protein S27)
- MRPS35 (mitochondrial ribosomal protein S35)
- MRPS7 (mitochondrial ribosomal protein S7)
- MRPS9 (mitochondrial ribosomal protein S9)
- NHP2 (NHP2 ribonucleoprotein)
- NIP7 (nucleolar pre-rRNA processing protein NIP7)
- NME2 (NME/NM23 nucleoside diphosphate kinase 2)
- NOB1 (NIN1 (RPN12) binding protein 1 homolog)
- NOL11 (nucleolar protein 11)
- NOP16 (NOP16 nucleolar protein)
- NPM1 (nucleophosmin 1)
- NPM3 (nucleophosmin/nucleoplasmin 3)
- PA2G4 (proliferation-associated 2G4)
- POLE3 (DNA polymerase epsilon 3, accessory subunit)
- PPIA (peptidylprolyl isomerase A)
- PPIH (peptidylprolyl isomerase H)
- PPM1G (protein phosphatase, Mg2+/Mn2+ dependent 1G)
- PRMT5 (protein arginine methyltransferase 5)
- PRPF4 (pre-mRNA splicing tri-snRNP complex factor PRPF4)
- PSMA1 (proteasome 20S subunit alpha 1)
- PSMA4 (proteasome 20S subunit alpha 4)
- PSMA5 (proteasome 20S subunit alpha 5)
- PSMA7 (proteasome 20S subunit alpha 7)
- PSMB1 (proteasome 20S subunit beta 1)
- PSMB3 (proteasome 20S subunit beta 3)
- PSMB4 (proteasome 20S subunit beta 4)
- PSMB7 (proteasome 20S subunit beta 7)
- PSMC2 (proteasome 26S subunit, ATPase 2)
- PSMC3 (proteasome 26S subunit, ATPase 3)
- PSMD13 (proteasome 26S subunit, non-ATPase 13)
- PWP1 (PWP1 homolog, endonuclein)
- RAN (RAN, member RAS oncogene family)
- RCC1 (regulator of chromosome condensation 1)
- RPF1 (ribosome production factor 1 homolog)
- RPL4 (ribosomal protein L4)
- RPLP0 (ribosomal protein lateral stalk subunit P0)
- RPSA (ribosomal protein SA)
- RTCB (RNA 2',3'-cyclic phosphate and 5'-OH ligase)
- SAE1 (SUMO1 activating enzyme subunit 1)
- SF3A3 (splicing factor 3a subunit 3)
- SF3B6 (splicing factor 3b subunit 6)
- SLC25A5 (solute carrier family 25 member 5)
- SNRPB (small nuclear ribonucleoprotein polypeptides B and B1)
- SNRPB2 (small nuclear ribonucleoprotein polypeptide B2)
- SNRPC (small nuclear ribonucleoprotein polypeptide C)
- SNRPD2 (small nuclear ribonucleoprotein D2 polypeptide)
- SNRPD3 (small nuclear ribonucleoprotein D3 polypeptide)
- SNRPE (small nuclear ribonucleoprotein polypeptide E)
- SNRPG (small nuclear ribonucleoprotein polypeptide G)
- STOML2 (stomatin like 2)
- TIMM23 (translocase of inner mitochondrial membrane 23)
- TOMM22 (translocase of outer mitochondrial membrane 22)
- TUFM (Tu translation elongation factor, mitochondrial)
- USP39 (ubiquitin specific peptidase 39)
- XRCC6 (X-ray repair cross complementing 6)
